# Hereditary sideroblastic anemia

Organism: Homo sapiens
Source: DisGeNET, all sources
Class: Disease or Syndrome

Score below 0.1, mostly text-mined (9):
- ALAS2 (5'-aminolevulinate synthase 2)
- SLC25A38 (solute carrier family 25 member 38)
- TRNT1 (tRNA nucleotidyl transferase 1)
- FBN2 (fibrillin 2)
- FECH (ferrochelatase)
- HSPA4 (heat shock protein family A (Hsp70) member 4)
- SF3B1 (splicing factor 3b subunit 1)
- GLRX5 (glutaredoxin 5)
- QRSL1 (glutaminyl-tRNA amidotransferase subunit QRSL1)

UMLS: C0221018
